Organism: Mus musculus
Source: miEAA, GO Annotations indirect mature

microRNAs (41):
- mmu-miR-129-5p
- mmu-miR-712-5p
- mmu-miR-1896
- mmu-miR-425-5p
- mmu-miR-376c-3p
- mmu-miR-679-3p
- mmu-miR-136-5p
- mmu-miR-26a-5p
- mmu-miR-17-5p
- mmu-let-7b-5p
- mmu-miR-129-2-3p
- mmu-miR-3089-5p
- mmu-miR-1306-5p
- mmu-miR-3064-5p
- mmu-miR-3085-3p
- mmu-miR-324-3p
- mmu-miR-9-5p
- mmu-miR-1955-3p
- mmu-miR-181a-5p
- mmu-miR-1195
- mmu-miR-202-5p
- mmu-miR-1199-5p
- mmu-miR-149-5p
- mmu-miR-185-5p
- mmu-miR-15a-5p
- mmu-miR-1931
- mmu-miR-340-5p
- mmu-miR-804
- mmu-miR-223-3p
- mmu-miR-331-3p
- mmu-miR-547-3p
- mmu-miR-329-3p
- mmu-miR-467b-5p
- mmu-miR-1943-5p
- mmu-miR-3470a
- mmu-miR-3473a
- mmu-miR-301b-3p
- mmu-miR-19b-3p
- mmu-miR-882
- mmu-miR-362-3p
- mmu-miR-129-1-3p

microRNA set: L-glutamate import (GO:0051938)
